# SRF (serum response factor)

Organism: Homo sapiens
Source: ChEA3, ARCHS4 co-expression library
Content: the 300 genes whose expression follows the factor's most closely across public RNA-seq samples

Co-expressed genes (300):
NACC1, U2AF2, PRRC2A, CARM1, ERF, TRIM28, BAG6, HNRNPUL1, UPF1, CIC, PBX2, TAF15, SZRD1, HNRNPL, ZNF598, ATXN7L3, DAZAP1, ZNF865, KDM5C, GATAD2A, PRPF19, LMNB2, HCFC1, MAZ, PPP6R1,
FBRS, RAB35, INPPL1, PRR12, SF1, SCAF1, ZC3H7B, NELFB, FBXL19, CLUH, MTA1, TRAF7, SF3A1, NFE2L1, KLF16, EIF4G1, PRKCSH, REXO1, TMEM259, CSNK1G2, PKN1, EEF2, CTDNEP1, ARHGDIA, NCOR2,
SCRIB, MYH9, STRN4, DVL1, CHMP4B, FBRSL1, PRKACA, NOP9, RAVER1, AKT1, MLLT1, UBTF, ANKRD52, PCNX3, DCAF15, SMG5, SKI, INTS1, ACIN1, TCF3, FLNA, RCC2, GSK3A, MOGS, HIRA,
TAOK2, CENPB, SNRNP70, HDGF, FUS, ABL1, SUPT6H, WDR1, MAPKAPK2, HNRNPAB, RAD23B, ZNF787, YBX1, KMT2B, CAPNS1, TFE3, ANAPC2, BCL9L, PPP1R12C, FLII, SREBF2, VARS1, PTPN23, GCN1, LARP1,
GANAB, ATXN2L, AKT1S1, SH3BP5L, GLYR1, CAPN15, DAPK3, SEC16A, MAP7D1, SBNO2, CNOT3, ILF3, SRRM2, SEPTIN9, CPSF1, MTA2, SYMPK, LASP1, ZMIZ2, HNRNPUL2, SART1, ZNF512B, KIF1C, CPSF7, POM121,
GNB2, ISY1-RAB43, ATF4, SBF1, STK11, BTBD2, MIDN, CHERP, HDAC7, GNB1, RAPGEF1, SENP3, ZDHHC5, APH1A, SETD1A, ACTN4, PPP1R9B, SH3GL1, MFN2, IRAK1, UBALD1, MEF2D, NEURL4, DLST, XAB2,
TLN1, DNM2, INCENP, WIZ, ARFGAP1, SRRT, SLC7A1, KMT2D, ATAD3A, PTPA, REPIN1, SF3A2, ATN1, UBA1, NMTRS-TGA3-1, IGHD1-1, IGHD1-14, IGHD1-20, IGHD1-26, IGHD1-7, IGHD1OR15-1A, IGHD1OR15-1B, IGHD2-21, IGHD4-11, IGHD4-17,
IGHD4-23, IGHD4-4, IGHD4OR15-4A, IGHD4OR15-4B, IGHD5-12, IGHD5-18, IGHD5-24, IGHD5-5, IGHD5OR15-5A, IGHD5OR15-5B, IGHD6-13, IGHD6-19, IGHD6-25, IGHD6-6, IGHD7-27, IGHVIII-22-2, TRBD1, TRDD1, TRDD2, TRDD3, TRIM60P10Y, ELOCP4, EHBP1L1, AP3D1, IGHD3OR15-3A,
IGHD3OR15-3B, PHRF1, TSPY21P, ZDHHC8, ELOCP13, PRPF8, PES1, KRTAP5-14P, ZFAND3, MYBBP1A, MAP2K2, YWHAEP2, WDTC1, IRF2BP1, MARK2, ARHGEF2, H2AX, TSPY16P, MTND3P3, SSRP1, LRRC59, LMNB1, LSM14B, IGHD2OR15-2A, IGHD2OR15-2B,
KIFC1, YKT6, MKNK2, ELOCP9, ZYX, USP19, ELK1, PGAP6, DVL3, LZTS2, DDX54, RNF44, PSMD3, RPS6KA4, ARF3, CDY8P, CCAR2, HMGA1, CHPF2, OGFR, SLC4A2, PABPC4, BLTP2, ZNF777, PLEKHM2,
PIEZO1, BAX, CIZ1, ZNF768, PLCG1, MTND3P20, PLCB3, PNPLA6, FAM168B, TNRC18, DHX37, MAFK, MID1IP1, SRCAP, HNRNPUL2-BSCL2, NCLN, DUS1L, MINK1, NDST1, PABPN1, LENG8, SLC2A4RG, ZNF496, PDLIM7, PLXNB2,
GNAI2, PFDN6, UBQLN4, RANGAP1, ACTN1, CAD, UBE2Z, LAMP1, FAM120A, KHSRP, SELENON, LDB1, UBE2M, NIBAN2, PKD1P1, CNOT12, ULK1, RBM15B, TKT, WDR82, DOT1L, MYO1C, IGKV2D-36, BAHD1, PRRC2B
